Organism: Mus musculus
Source: miEAA, miRWalk GO mature

microRNAs (23):
- mmu-miR-9-5p
- mmu-miR-136-5p
- mmu-miR-150-5p
- mmu-miR-190a-5p
- mmu-miR-297a-5p
- mmu-miR-31-5p
- mmu-miR-93-5p
- mmu-miR-758-3p
- mmu-miR-134-5p
- mmu-miR-181b-5p
- mmu-miR-362-5p
- mmu-miR-301b-3p
- mmu-miR-15a-5p
- mmu-miR-124-3p
- mmu-miR-340-5p
- mmu-miR-106b-5p
- mmu-miR-181a-5p
- mmu-miR-370-3p
- mmu-miR-20b-5p
- mmu-miR-16-5p
- mmu-miR-17-5p
- mmu-miR-20a-5p
- mmu-miR-1a-3p

microRNA set: GO0048286 lung alveolus development
